CHAGOK1
Homo sapiens, Harmonizome dataset CCLE Cell Line Gene Expression Profiles

Set type: cell line
Association: gene-cell line associations by differential expression of gene across cell lines
Measurement: gene expression by microarray

High expression (522):
NRAD1, ECEL1, ALPI, VGLL3, TMEM267, GLYAT, SENP1, USP43, ZNF331, FNTA, ANKRD60, SCAF11, DSPP, OR2L2, ZBTB35, TSSK2, ARF3, ZBED1, SERPINA2, LOC648987, MYNN, C4orf17, KAT6A, SLC38A1, ATP5F1A,
C5orf34, DDX23, TMEM106C, CLTCL1, DMXL1, TMEM69, CD99P1, NDUFA5, KIAA1671, RAB4A, PRELID3B, ASB8, PLAC4, CFAP52, KANSL2, CCNT1, KLHL10, HGSNAT, PRM1, LOC339685, CFAP100, ENPP7, RPAP3, LCN1, ATP11A,
CA7, ADCY6, SPHAR, TSPEAR-AS2, LOC340107, WDR38, FAM217B, SDHB, KRTAP10-11, FAM238C, LAMB4, LILRB3, SCNN1A, IREB2, MIGA1, HOXD8, WNT9B, LINC00473, LILRA4, FSHB, LOC727944, C3P1, NUDT19, DYNC1LI2, TCHH,
AHCTF1, FSHR, CGA, CAPN6, GREM2, ANO2, SYCP2, KLF17, OR4D1, TEX47, CYP2A6, FLJ32255, GARIN4, LOC100288911, TXNDC2, ALDH9A1, DACT2, TTC23L, WDR31, RAB22A, ARID2, MYADML2, ST7-AS2, SEMA6D, DEFB127,
NDUFS1, TGFBR3, TEKTL1, PAK6-AS1, CBLIF, SPATA31F2P, HSPA2, DNAJC16, ATPAF1, ZNF641, SLC48A1, GCNT7, CUX1, HCRTR1, GSTA3, WFDC10A, CHMP2B, MGAT5, ZNF304, H1-8, LIFR, TPPP2, VWA3A, GPR37, ZNF654,
TCEAL9, BNIPL, LOC284788, CSN1S2AP, HDAC4, F13B, SLITRK2, TAC4, LOC100506730, PGBD2, CMTR2, MEIOB, GRAMD1C, PPIL6, NLRP14, DNAJC5G, LOC100506999, COXFA4L3, PLCE1, SNORD8, STEAP4, STX16, CFAP126, PDCD6, GARIN1B,
NDUFA10, SIK1, ZNF765, CIMIP4, ITPRID1, NAALADL2, C10orf67, MCHR2, SLC16A11, LOC645321, MORN3, IFT80, CCN5, DCD, LOC100288123, KRTAP9-4, PPP1R3D, SLC38A2, CNTFR, CFAP263, PCDH11Y, SEC62, GLP1R, LINC02716, LOC221122,
CCSAP, LOC100507403, PPP1R15B, CYP46A1, SLC25A47, DEFB119, CDKL5, SPATA31H1, ANXA2R, CIMAP1C, DIRAS2, C3orf38, PLIN4, GALNT9, ADRA2C, REG1CP, ARL10, HOXD9, LINC00319, LOC100506834, KCNE1, CCL27, SLFNL1, TP53TG5, HTR1E,
LELP1, RAB11A, C1QTNF12, SPATA16, GFRA4, SKP1, CHMP1B, KRT83, MYF6, KCNA10, IL22, LRP11, FLJ32790, TNP2, DNAI1, CMA1, NCKAP1, SIK2, LOC100507419, LOC284379, UCN3, LOC100132356, GHRL, HOXD3, CACNB1,
LINC00304, C14orf180, RASL11B, PRB4, CMTM4, SMC1B, SH3BP5, CACNG5, ACP4, QTRT2, RABGGTB, IMPACT, LMNTD1, DHRSX, ABCE1, ACTR6, DRC7, BPIFA1, LOC100507384, PLEKHG4B, IER3IP1, RABL6, ECHS1, RTP1, PFKM,
SALL3, FBXL19-AS1, DPPA2, ZFP42, SPATA12, NCR1, ANKUB1, NOVA2, PISD, SCT, LOC375196, SNRPD3, MOCOS, IQCF6, MYH1, HIBCH, HEXIM1, CDYL2, ZNF512B, SP3, BASP1-AS1, CACNA1S, LOC100133461, LOC100506207, CLEC3A,
ZFY-AS1, TUFT1, SELENOP, RTL10, REXO6P, MTCL1, ATAD1, PHC3, CCDC27, LOC285593, RNF217-AS1, CCDC185, LINC01599, FGD5, RBMY3AP, TMC1, TOGARAM1, JRKL, RAB36, IFT54, BPIFB2, LSM5, ACKR5, CASP9, EFNA2,
TIGD1, PDZD2, LRTM2, TRIM29, BBS7, CSHL1, UBE2B, GOLPH3L, LOC100506851, PSG5, PCDHB16, KLK3, SNX2, SGPP1, FTCDNL1, PRR32, SEMG2, INTS3, GZMB, TM6SF2, RNF8, ZBTB11, GNG13, RHPN1-AS1, CXCR6,
LOC100506071, FAM170A, GRM1, PCDHB9, CTPS1, CNOT6, HOXD12, LINC00482, PTP4A1, PCMTD2, CIMIP6, ADIPOQ, POU3F4, TFB2M, ANAPC10, ZNF750, GNAS, LINC00471, ZCCHC13, KLK2, SACK1H, TCP11, PRPF39, ATP6V1B1, EEIG2,
FOXK1, PCBD2, NFATC2, GREP1, FHDC1, HOXD10, CCDC33, WWTR1-AS1, KSR1, ENDOU, SPOPL, COX4I2, DPEP3, CYSLTR2, LOC100507630, CARMIL3, SLITRK5, KRIT1, GPR27, GRIK1-AS1, TECTA, C7orf33, SPAG8, INS, UBA2,
TTC16, APCS, CPEB4, SCRN3, MCF2, PRR16, ZXDB, ODAD1, TNNT3, COBL, DEFA4, PCDHA3, DLD, NUDT6, PIK3CD-AS1, IL26, NAT8, THAP7-AS1, LRRTM1, ZC3H13, SLC22A2, KLHL28, DIPK2A, NABP1, DSC2,
PROM2, ACSF2, IGF2-AS, PRMT9, NMUR1, CHMP5, PTPN13, CHSY1, SLC28A1, FER, PRB3, CALML6, CD1B, LINC00184, IRX2, FZD10, MEP1B, TRBV24-1, DNAJC6, LINC00410, CLEC2L, CAPNS2, IMPA2, MATCAP2, TCF25,
PPP2R1B, CACNG3, FLG2, SLC35D4, TRAV20, IMPG2, YWHAB, TRIM78P, CLCA2, PCCA, HECTD2, VAPB, GOLPH3, CCL13, TMPRSS11B, LINC00314, LOC100128176, CACNG7, PROX2, NEUROG2, MASP2, NR5A1, IFT70A, MSANTD1, SSTR5,
RCAN1, LILRB5, MFF, CRTC3, RPS4Y1, PZP, TMA16, CIRBP-AS1, FBLN1, LINC02907, APRG1, SSC5D, MS4A12, IFNA5, TLR8-AS1, BPIFA2, DNM1P46, HOXD4, LOC100506790, RASSF10, TRPV6, B3GAT1-DT, PRODH2, PKDCC, KRABD1-AS1,
GPR75, LMOD2, RS1, GABRG3, CLCN1, HEXA-AS1, FNDC11, C2orf69, KRT74, PATE1, HCN4, IRAG1-AS1, MMUT, PNLIPRP1, KRT24, LOC100506236, NRG4, LENG9, SPACA1, TRIM59, EGR1, ADIPOR1, SAXO1, DNAJB14, SOX1,
PWWP2B, CCR5, IL3, PWRN1, NEK11, USP37, IRX4, BRD7P3, GPR26, UTY, WNT1, SLF1, DRC2, GAREM1, TEX35, BLOC1S2, FGF8, IL2, XAGE3, FSIP1, SLC47A2, STAC2

Low expression (603):
CTNNAL1 LEPROTL1 AK3 ERCC3 ACTR1A PIN1 CREB3 SAAL1 TYK2 NDUFS3 PSMD13 TRAPPC5 CHID1 IGFALS CLTA JPT1 UQCRC1 CLPP ILK KLHL18 TSSC4 GNG5 PSMC3 MAP2K2 TMEM109
RPF1 NUP98 DGKZ IWS1 RANBP3 MANF SGTA PLEKHJ1 GOLGA7 ZFAND3 HNRNPCL1 EOLA2 KTI12 NCLN PLPBP INTS8 MTCH2 TPRKB MTFR1 USP39 PFDN1 MSR1 TAF10 UBA1 MYDGF
UBAP1 THOP1 FPGS FBXL12 ARFGAP2 BMS1 SSNA1 YJU2 TMED5 ZNF317 SREBF2 POLR2E SELENOK TERF1 GORASP1 LSM7 COG3 ARHGEF18 CLK3 YIPF1 NAT9 MAD2L1BP COG1 ATP6V1H MRPL17
RNPC3 USP4 URM1 TRAF6 ADAM10 GTF2F1 BRMS1 MBD3 PEX2 WDR33 CYP17A1 OAZ1 SLC25A32 LEMD2 CCNJ CKAP5 GPS1 IP6K1 SAP130 AKT1 YIF1B DDX18 CTF1 NUP88 MRPS28
DPP3 TWF2 RIDA SLC39A13 EXT2 GLT8D1 LOC100507634 CSNK2A1 NUBP1 TRAM1 PTDSS1 ATP6V0A2 ALKBH7 IKBKB CSNK1D PSMF1 DAD1 EIF2B4 RELT TBC1D20 KPNA3 MED16 PIP5K1C ESYT1 LOC644656
ACTR8 SMIM29 MED21 SCAP NAT10 ZNF852 MCOLN1 CZIB GOLT1B SEC23IP PIGF YIF1A PET100 SCAMP2 NUDCD1 CCDC137 MRPL37 SPIN4 UBE2R2 AP2A2 CRLS1 HARS1 ALG5 PREB RHOA
UBXN6 PHETA1 PIGO MAT2A BIN3 ELAVL1 CCT7 PTDSS2 NDUFAF5 VARS1 ORMDL2 TALDO1 RRP8 ARL6IP4 RAB1B KLF16 POLR2D EXOSC7 TMC7 COX6C MYG1 GPAT4 FAM174C TMED6 GTF2H4
SPTLC2 GPR108 EIF3G VTI1A KLC1 SURF4 ZNF41 XPNPEP1 SCAND1 NMD3 USP24 MLLT1 PACC1 GTF2E2 SLC39A7 SNX11 DACT3 TAMALIN MOGS SNX17 HDAC8 CRCT1 TBC1D25 SNIP1 RNF123
HM13 SLC9A3 UGGT1 HYAL2 AMMECR1L WDR27 NTAN1 CCDC124 HGS TPT1-AS1 TXNDC12 XPO4 CHD1L LRRC46 BMP2K DBNL TRAF2 DR1 ARID5A PTPMT1 SEC22B SNX16 KGD4 CLN3 MUM1
PSMD6 TMEM44 LHB NRBF2 LUC7L ENY2 MAGED1 ZFPL1 RPLP2 XRCC5 MICOS13 PIK3C2A ACTB VCP NRDC DFFA EIF4G2 KXD1 SNAPC2 PI16 ATP6V1C1 DCAF13 JMJD6 SRSF4 PSME3
ETNK1 SNRNP70 MAPK14 NME6 SS18L2 C19orf53 COMMD9 STOML2 NSFL1C CPNE1 ZNF22 SLC38A12 PRSS53 FARSA NRBP1 PRKAB1 TEX264 TUBG2 MCTS1 STX10 ERCC8 LYPLA2 AUP1 RHOG GRHPR
COPS5 MRPL27 GMPPB NDUFB7 FKBP8 LIMK1 MPDU1 TMEM70 TMUB1 ATP13A1 RABEPK SLC7A4 MKKS TIMM10B MRPL54 R3HDM4 PCSK7 HDGFL2 BCCIP AP1M1 VCF2 RELA BCAP31 PCIF1 CYP21A2
ATG13 NAP1L4 PBDC1 OTUB1 SAP30BP XPO6 PCYT1A UQCR11 CC2D1B HNRNPA3P1 CCDC12 VSTM2L AKIP1 ZRSR2 TCP11L1 BTBD10 MPG TMEM115 NAA10 GALK1 PUM3 DEXI AMIGO3 ZNF430 MRPL28
SLC27A4 IFT25 NCKIPSD NAA16 PXK AP3M2 SARDH ELP6 TIMM44 MAP7D1 LTO1 NDC1 HTRA2 GDAP2 ISCA2 ANKRD30BL TLK2 LIMS1 SART1 SEC14L1 ZDHHC6 SLC26A7 STRAP TLE5 PIGL
RIGI YKT6 CD2BP2 GPATCH2L SSC4D ST7-OT4 APEH CYB5A MRPL4 EYS POP1 PARL BET1L FUT8 DHX30 MTDH DNASE2B DHX37 MRGPRF TSG101 USP11 PIK3R2 SLC61A1 ARPC4 ATP1A1
CELF1 TMEM120B PPP1R21 FXR2 MGC45800 HSPH1 IP6K2 TMEM161A RRP9 TMEM160 RNF34 PATL1 GTF2H1 LRRFIP2 HDAC3 YWHAZ PICALM CCNJL PRELID3A PDP1 APTX RIC8A FNBP4 ITGB1BP1 FKSG29
CDKN2D C1orf52 CYB5R3 POLR1E VPS25 BHLHE23 TMX2 STIP1 ACTC1 PF4 ZNF195 TRAPPC3 YIPF2 CITED1 RASSF1 SH3GL1 RALY RBM6 MPI PTBP2 MED9 TUSC2 ITGB1BP2 TIAL1 TPP1
C12orf43 VIRMA TPRA1 TGS1 APH1A TMEM151A TINF2 PYGB SIRT6 B3GNT6 CRYGA B9D2 KCTD2 BGN LRRC59 COA7 NUDC C10orf88 STAM2 TRIM33 FAM168B SYMPK ELOC CAPRIN1 LPIN1
ELP3 GPR174 HES7 PPP1CA CSNK1G2 DPP9 PLGRKT FAM89B MECR LOC100130503 GPRASP1 TCTA PRPF40A NT5C DRAP1 PRKCG NUDT15 OTOF RPAP2 TSPYL6 DGUOK SLC35C1 MED22 LRRC42 CEP41
AKAP8L SERGEF GPX4 SAMHD1 NFKBIE RAB5C WDR18 SLC71A1 MED27 PPP2R5D PLK3 CNOT10 SMIM15 C19orf25 WDFY2 TSR2 TUBB ARMC6 PDZD8 BAP1 CSRNP2 PNPLA6 BAD PCBP4 ESD
RAD9A HDHD5-AS1 EXOSC3 UNC119 KLC2 MAPKAP1 RHOT2 ATXN2L SUN3 SHKBP1 GNLY AADAC PELO WBP4 ST6GALNAC6 NARS2 GGA3 SPATA31F1 AKIRIN2 CERK FBXL19 LOC285095 TKT TBCB DAXX
ZNF787 NRAS CDC34 IGHMBP2 CYP7A1 EIPR1 PALMD MEGF10 CFP SFXN4 NPRL2 RTEL1 ARIH2 PEAR1 MCRS1 SGSM3 NDRG3 M6PR NSMAF QTRT1 MCMBP SPRING1 DPH5 SLC22A31 YAF2
TMEM203 TMEM222 CDC37 HSP90AB1 ERP29 SAFB WARS2 BPNT2 OR11A1 WASHC3 DNAJB1 CWC25 FN3K PHTF1 PIP4P1 GMPR2 NDUFS4 ASH2L PPP2R2A DIABLO CAPN5 RNH1 HNRNPF WDR77 PKP4
IMPA1 PRPF3 MAD1L1 ISOC2 CLHC1 ZNF281 SMPD1 CRTC2 FADD SYNC BORCS5 DUS3L GPD1L CTNNBL1 AP3D1 PPAN ANKS3 OSGIN2 TNFSF9 MED24 DIS3 CCM2 BRAP ZNF738 FAM204A
ECRG4 ARAF MFHAS1
